GO0005954 calcium and calmodulin dependent protein kinase complex
Mus musculus, miEAA, miRWalk GO mature

microRNAs (13):
mmu-miR-149-5p mmu-miR-24-3p mmu-miR-758-3p mmu-miR-30e-5p mmu-miR-148b-3p mmu-miR-122-5p mmu-miR-7b-5p mmu-miR-145a-5p mmu-miR-340-5p mmu-miR-136-5p mmu-miR-148a-3p mmu-miR-152-3p mmu-miR-541-5p
